Phenotype: sutural cataract
Species: Mus musculus
Database: Mouse Genome Informatics, Mammalian Phenotype annotations of single-gene genotypes
Description: a lens opacity which follows the shape of anterior or posterior Y suture of the fetal lens and is not progressive; often more severe in males and is congenital, but usually does not affect vision
Identifier: MP:0010261
Synonyms: sutural cataracts; sutural opacity; suture cataracts
Parent terms: is a developmental cataract

Genes whose perturbation gives this phenotype (6):
- Acc (anterior capsular cataract): Acc/Acc<+> PMID:3209064
- Col4a1 (collagen, type IV, alpha 1): Col4a1<Acso>/Col4a1<+> PMID:17179069
- Crybb2 (crystallin, beta B2): Crybb2<Lop19>/Crybb2<+>
- Enc (embryonic nucleus cataract): Enc/Enc<+> PMID:3209064
- fsq: fsq/fsq
- Nuca (dominant nuclear cataract): Nuca/Nuca<+> PMID:3209064
